Organism: Homo sapiens
Source: miEAA, NPInter mature

microRNAs (9):
hsa-miR-103a-2-5p hsa-miR-1251-5p hsa-miR-15b-5p hsa-miR-16-1-3p hsa-miR-195-3p hsa-miR-424-5p hsa-miR-497-3p hsa-miR-503-3p hsa-miR-506-3p

microRNA set: NONHSAG044791
